Organism: Danio rerio
Source: Alliance of Genome Resources disease annotations
Evidence codes: IEA electronic annotation

Associated genes (11):
- ccr11.1 (chemokine (C-C motif) receptor 11.1): marker via orthology, IEA based on CCR3 (Hsa) | implicated via orthology, IEA based on CCR5 (Hsa)
- ccr2 (C-C motif chemokine receptor 2): implicated via orthology, IEA based on CCR5 (Hsa)
- cd28 (CD28 molecule): implicated via orthology, IEA based on CTLA4 (Hsa)
- cd36 (CD36 molecule (CD36 blood group)): marker via orthology, IEA based on CD36 (Hsa)
- cd40lg (CD40 ligand): marker via orthology, IEA based on CD40LG (Hsa)
- igf1 (insulin like growth factor 1): marker via orthology, IEA based on IGF1 (Hsa)
- il10 (interleukin 10): implicated via orthology, IEA based on IL10 (Hsa)
- si:cabz01093077.1 (si:cabz01093077.1): marker via orthology, IEA based on CCR3 (Hsa)
- thbd (thrombomodulin): marker via orthology, IEA based on THBD (Hsa)
- vtna (vitronectin a): implicated via orthology, IEA based on VTN (Hsa)
- vtnb (vitronectin b): implicated via orthology, IEA based on VTN (Hsa)

Disease: granulomatosis with polyangiitis
An autoimmune disease that is characterized by necrotizing granulomatous inflammation of the upper and lower respiratory tract, glomerulonephritis, vasculitis, and the presence of antineutrophil cytoplasmatic autoantibodies (ANCAs) in patient sera, and is located in lung, located in kidney, located in skin resulting from an autoimmune attack by antineutrophil cytoplasmic antibodies against small and medium-size blood vessels.
Identifier: DOID:12132
Synonyms: necrotizing respiratory granulomatosis; Wegener's granulomatosis; Wegener's syndrome; Wegener granulomatosis; Wegener granulomatosis, formerly; WG
Parent terms: is a autoimmune disease of blood; is a interstitial lung disease; is a skin disease; is a kidney disease; is a Anti-Neutrophil Cytoplasmic Antibody-Associated Vasculitis
